Pathway Commons Protein-Protein Interactions
Organism: Homo sapiens
Source: Harmonizome
Protein-protein interactions from low-throughput or high-throughput studies aggregated by Pathway Commons from the following databases: Reactome, NCI Pathways, PhosphoSite, HumanCyc, HPRD, PANTHER, DIP, BioGRID, IntAct, BIND, Transfac, MiRTarBase, Drugbank, Recon X, Comparative Toxicogenomics Database, and KEGG

RAD9B: HUS1, HUS1B, RAD1, RAD17, RAD9A
  RAD9 homolog B (S. pombe).  (NCBI Entrez Gene Database, 144715)
ELMOD1: THG1L
  ELMO/CED-12 domain containing 1.  (NCBI Entrez Gene Database, 55531)
NAP1L2: CUL1, PPP3R1, SP110, UBC
  nucleosome assembly protein 1-like 2. The protein encoded by this intronless gene is a member of the nucleosome assembly protein (NAP) family. The encoded protein represents a class of tissue-specific factors that interact with chromatin to regulate neuronal cell proliferation. [provided by RefSeq, Jan 2011] (NCBI Entrez Gene Database, 4674)
SPIN2A: EIF4A3, CIAO2B, MAGOH, UBC
  spindlin family, member 2A. This gene encodes one of three members of the DXF34 gene family, located in a 100-kb region of chromosome Xp11.21. [provided by RefSeq, Nov 2009] (NCBI Entrez Gene Database, 54466)
LBX1: RBL2
  ladybird homeobox 1. This gene and the orthologous mouse gene were found by their homology to the Drosophila lady bird early and late homeobox genes. In the mouse, this gene is a key regulator of muscle precursor cell migration and is required for the acquisition of dorsal identities of forelimb muscles. [provided by RefSeq, Jul 2008] (NCBI Entrez Gene Database, 10660)
LRRC23: CD28
  leucine rich repeat containing 23.  (NCBI Entrez Gene Database, 10233)
RSPH3: APP, HNF4A, NRF1, UBC
  radial spoke 3 homolog (Chlamydomonas).  (NCBI Entrez Gene Database, 83861)
PRR20E: PITX1, RBFOX1
  proline rich 20E. This gene is one of five identical loci in a cluster on chromosome 13q21.1. The predicted protein is proline-rich and contains several dopamine D4 receptor signatures and PRINTS domains. [provided by RefSeq, Oct 2008] (NCBI Entrez Gene Database, 729250)
MBD6: ATXN1L, DUSP12, ELAVL1, NRF1
  methyl-CpG binding domain protein 6.  (NCBI Entrez Gene Database, 114785)
NAPEPLD: PPP1CC, UBC
  N-acyl phosphatidylethanolamine phospholipase D. NAPEPLD is a phospholipase D type enzyme that catalyzes the release of N-acylethanolamine (NAE) from N-acyl-phosphatidylethanolamine (NAPE) in the second step of the biosynthesis of N-acylethanolamine (Okamoto et al., 2004 [PubMed 14634025]).[supplied by OMIM, Oct 2008] (NCBI Entrez Gene Database, 222236)
TSPY4: UBC
  testis specific protein, Y-linked 4.  (NCBI Entrez Gene Database, 728395)
RASGEF1C: POT1, TERF1, TERF2, TNK2
  RasGEF domain family, member 1C.  (NCBI Entrez Gene Database, 255426)
TFAP2E: UBC
  transcription factor AP-2 epsilon (activating enhancer binding protein 2 epsilon).  (NCBI Entrez Gene Database, 339488)
RNPEPL1: HNF4A, UBC
  arginyl aminopeptidase (aminopeptidase B)-like 1.  (NCBI Entrez Gene Database, 57140)
POMT2: MAX, MYC, NRF1, POMT1
  protein-O-mannosyltransferase 2. The protein encoded by this gene is an O-mannosyltransferase that requires interaction with the product of the POMT1 gene for enzymatic function. The encoded protein is found in the membrane of the endoplasmic reticulum. Defects in this gene are a cause of Walker-Warburg syndrome (WWS).[provided by RefSeq, Oct 2008] (NCBI Entrez Gene Database, 29954)
RNF112: UBC
  ring finger protein 112. This gene encodes a member of the RING finger protein family of transcription factors. The protein is primarily expressed in brain. The gene is located within the Smith-Magenis syndrome region on chromosome 17. [provided by RefSeq, Jul 2008] (NCBI Entrez Gene Database, 7732)
RIMKLA: UBC
  ribosomal modification protein rimK-like family member A.  (NCBI Entrez Gene Database, 284716)
CRIPAK: BARD1, BRCA1, ECT2, ESR1, PAK1, PAXIP1
  cysteine-rich PAK1 inhibitor. CRIPAK is a negative regulator of PAK1 (MIM 602590) that is upregulated by estrogen (Talukder et al., 2006 [PubMed 16278681]).[supplied by OMIM, Mar 2008] (NCBI Entrez Gene Database, 285464)
ZNF616: UBC
  zinc finger protein 616.  (NCBI Entrez Gene Database, 90317)
SCN2B: SCN1B
  sodium channel, voltage gated, type II beta subunit.  (NCBI Entrez Gene Database, 6327)
CEP104: NR2F6, NRF1
  centrosomal protein 104kDa.  (NCBI Entrez Gene Database, 9731)
RETSAT: APP, NRF1, UBC
  retinol saturase (all-trans-retinol 13,14-reductase).  (NCBI Entrez Gene Database, 54884)
CDR2L: ELAVL1
  cerebellar degeneration-related protein 2-like.  (NCBI Entrez Gene Database, 30850)
PACRGL: FAM3A
  PARK2 co-regulated-like.  (NCBI Entrez Gene Database, 133015)
GAS2L2: LNX1
  growth arrest-specific 2 like 2. The protein encoded by this gene appears to crosslink microtubules and microfilaments and may be part of the cytoskeleton. This gene is mainly expressed in skeletal muscle. [provided by RefSeq, Jul 2011] (NCBI Entrez Gene Database, 246176)
RIMBP3C: FASLG
  RIMS binding protein 3C.  (NCBI Entrez Gene Database, 150221)
ULBP2: HCST, KLRK1, PDGFRA, PIGK
  UL16 binding protein 2.  (NCBI Entrez Gene Database, 80328)
ZNF57: PRMT6, SMYD3, SUV39H1, SUV39H2, UBC, NSD3
  zinc finger protein 57.  (NCBI Entrez Gene Database, 126295)
CCDC51: CFTR, UBC
  coiled-coil domain containing 51.  (NCBI Entrez Gene Database, 79714)
ZNF280C: LMNA, SUMO1, SUMO2, UBC
  zinc finger protein 280C. This gene encodes a member of the zinc finger domain-containing protein family. This family member contains multiple Cys2-His2(C2H2)-type zinc finger domains, the most common type of zinc finger domain that self-folds to form a beta-beta-alpha structure that binds a zinc ion. [provided by RefSeq, Aug 2011] (NCBI Entrez Gene Database, 55609)
